Organism: Bos taurus
Source: Gene Ontology annotations
Aspect: molecular function
Evidence codes: IEA electronic annotation

Genes annotated directly (3):
- CYP1A2 (cytochrome P450 family 1 subfamily A member 2): enables, IEA
- CYP1B1 (cytochrome P450 family 1 subfamily B member 1): enables, IEA
- CYP1A1 (cytochrome P450 family 1 subfamily A member 1): enables, IEA

GO term: estrogen 16-alpha-hydroxylase activity
Catalysis of the reaction: estrogen + reduced [NADPH--hemoprotein reductase] + O2 = 16-alpha-hydroxyestrogen + oxidized [NADPH--hemoprotein reductase] + H2O.
Identifier: GO:0101020
Synonyms: oestrogen 16-alpha-hydroxylase activity
Parent terms: is a steroid hydroxylase activity; is a oxidoreductase activity, acting on paired donors, with incorporation or reduction of molecular oxygen, reduced flavin or flavoprotein as one donor, and incorporation of one atom of oxygen
